Organism: Homo sapiens
Source: DisGeNET, all sources
Class: Diagnostic Procedure

Score 0.1 to 0.3 (206):
ABO, ALDH3A1, ANGPT1, ANGPT2, ANPEP, KLF5, CAPZA1, CAV2, RUNX2, CDH11, CHRNE, COL4A1, COL4A3, COL6A1, COL8A2, CRK, ETS1, ETS2, MECOM, F2, FANCA, FBN1, FBN2, EFEMP1, FER,
FOLH1, MTOR, GMDS, GTF2B, HDLBP, AFF3, LMO7, LMX1B, LPP, LTBP1, LTBP2, SMAD3, MYBPC3, NEDD4, NPAS2, OXA1L, PCSK5, PKHD1, EXOSC10, PPP2R3A, PKN2, RELN, PTPRJ, PTPRR, RALB,
RAPSN, RARB, SEL1L, SEMA3F, SOS2, SPI1, SPTBN1, TCF4, TCF7L2, TGFB2, TGFBR2, THBS4, TNS1, TNXB, TYR, UBE2L3, WNT9B, DNALI1, ST7, BRD3, ADAM12, DPF3, SYN3, PTCH2, SYNJ2,
P4HA2, KALRN, NEURL1, ADAMTS2, SCAMP1, BABAM2, FEZ2, SH3PXD2A, RALGPS1, ZNF516, TRAM2, GAB2, NR1H3, ANGPTL7, STAG1, TRDN, DLC1, SEPTIN9, FERMT2, ADAMTS8, TBC1D8, ADAMTS6, WBP4, AKAP13, POU6F2,
TFEC, CAMTA2, SMG6, ARHGEF12, ATP13A2, ANGPTL2, ABCA6, DAAM2, IFT54, NPHP3, PDE7B, BBS9, PRKAG2, EMCN, CLIC5, PCBP3, TMCO1, EXOC6, GNB1L, BCAS3, ST7L, CWC25, TRMT61B, SLC30A10, NPLOC4,
EXOC2, ANKH, CPXM1, MFF, PRTFDC1, STOX2, AHRR, GPR158, ARHGAP20, TMEM181, HIVEP3, AFAP1, THADA, NPAS3, ANAPC1, FNDC3B, MCPH1, RTL10, SLC25A22, ELMO3, KAZALD1, GLT8D2, MFRP, TSPAN10, KBTBD7,
ARID5B, ANTXR1, PRXL2A, TSPAN18, OTOP2, EGLN3, SMIM12, EFHC1, FMNL2, FBXO32, PARD3B, FAM186A, TANGO2, EMID1, COL26A1, NDUFAF6, PLEKHA7, IL34, SCFD2, GLIS3, ADAMTS17, TMEM26, TLCD5, THSD7A, CADM2,
LINC02052, TTC41P, COL24A1, TRIM51FP, RSPO1, LINC01697, ST7-OT4, OR5AP2, TMEM119, TMEM212, LIN28B, OR8H3, TEX41, LYPLAL1-DT, MFF-DT, PWRN1, LIN28B-AS1, DNM1P35, SEMA3F-AS1, DAAM2-AS1, ERVK13-1, NPHP3-ACAD11, ZNF891, PKN2-AS1, LINC01695,
TRDN-AS1, LINC01494, LINC02696, LINC02542, LINC02356, LINC01681

Disease: Tonometry
UMLS: C0040420
